Organism: Rattus norvegicus
Source: Alliance of Genome Resources disease annotations
Evidence codes: IEA electronic annotation

Associated genes (2):
- Myc (MYC proto-oncogene, bHLH transcription factor): marker via orthology, IEA based on MYC (Hsa)
- Pkd1 (polycystin 1, transient receptor potential channel interacting): implicated via orthology, IEA based on PKD1 (Hsa), Pkd1 (Mmu)

Disease: polycystic kidney disease 1
A autosomal dominant polycystic kidney disease that has material basis in autosomal dominant inheritance of mutation in the PKD1 gene on chromosome 16p13.3.
Identifier: DOID:0110858
Synonyms: adult polycystic kidney disease type 1; adult polycystic kidney disease, type I; APKD1; PKD1; polycystic kidney disease type 1; polycystic kidney type 1, autosomal dominant disease
Parent terms: is a autosomal dominant polycystic kidney disease
